Gene set: Chromosome 6 trisomy 6p
Species: Homo sapiens
Database: Enrichr library Rare Diseases AutoRIF Gene Lists
Set type: genes associated with a disease
Resource: https://amp.pharm.mssm.edu/geneshot/

Genes (9):
- BMP6 (bone morphogenetic protein 6)
- CD44 (CD44 molecule (IN blood group))
- CHD7 (chromodomain helicase DNA binding protein 7)
- FOXC1 (forkhead box C1)
- INS (insulin)
- KIT (KIT proto-oncogene, receptor tyrosine kinase)
- MYC (MYC proto-oncogene, bHLH transcription factor)
- PTER (phosphotriesterase related)
- RUNX2 (RUNX family transcription factor 2)
